Gene set: secondary hypertension
Species: Homo sapiens
Database: Harmonizome dataset DISEASES Text-mining Gene-Disease Association Evidence Scores
Set type: disease
Association: gene-disease associations from automated text-mining of biomedical literature
Measurement: association by text-mining

Genes (194):
REN, ACE, RCHY1, NPPA, ADRB1, KNG1, KCNJ5, ATP2B3, AGT, NR3C2, ALB, ATP1A4, CACNA1D, SLC22A10, CYP11B2, DNAH8, TGFB1, AGTR1, MYH9, DBH, APOL1, OXGR1, PNMT, FBXL20, FN1,
ATP1A1, MPV17, CLIP1, NOS3, NF1, EDN1, AVP, EDNRA, POMC, PSMG4, ADM, LYZ, SOD2, ATP6AP2, DCLRE1C, CD79A, RND3, IRX2-DT, CABIN1, APLNR, CYP4A11, RAMP3, PTGS2, KCNK9, DECR1,
KPNA3, SGK1, CHGA, SMTN, HMOX1, EPHX2, TH, MUC20, KCNMB1, INS, PEX3, DUOX1, SCNN1B, NOX4, MYOZ2, DNPEP, DUOX2, SPP1, GRK4, ACE2, A1CF, DHX15, MMP2, B2M, SERPINE1,
MYH6, GAPDH, CARTPT, MOBP, PDGFA, ACRBP, MLPH, GPS1, PTGDS, MADD, CALCRL, ADCY2, KLK15, TPSG1, BEST3, CAT, ERC1, NTSR1, SLC6A7, SYNPO, RHOB, COL8A1, SCNN1G, SLC8A1, CALCA,
LRCH4, NPY, CRIPTO, WNK4, SERPINB7, MLX, FOS, GNAQ, GHR, RNPEP, PTH, TRPV4, IL4I1, CCN2, PTPRO, NPR1, GUCY2C, GJA5, KL, CAMK2G, TRPM3, CMA1, NAGS, SLC6A11, ATP2A2,
AMT, ERAS, BMP5, EDA, STK39, HBD, HBB, THOP1, CTSA, CCL2, ADIPOQ, COL8A2, KPNA2, PIGN, SMOX, MIR192, SDCBP, NPHS2, KRT3, SZRD1, ASNS, PDGFB, ADH5, JAG1, DCN,
PAOX, SLC25A20, FGB, SDHAF2, PAX4, MTHFR, SLC25A18, PPT2, CR2, TSN, S100G, DDAH2, GCDH, P4HTM, LAT, KCNA2, SUMF1, ANPEP, SACS, PDXP, TGFB2, NPHS1, DCPS, SLC22A6, EGR1,
COX4I1, RAMP2, MME, CDIPT, MLXIPL, MPO, MUL1, PCNA, ACTN4, YME1L1, NPR3, NID1, YBX1, PGF, MATN1, ITGB3, GABRG2, CPN1, CPA6
